Organism: Pseudomonas aeruginosa PAO1
Source: Gene Ontology annotations
Aspect: cellular component
Evidence codes: IBA biological aspect of ancestor

Genes annotated directly (3):
- hupB (DNA-binding protein HU): part of, IBA
- PA3940 (DNA binding protein): part of, IBA
- PA5348 (DNA-binding protein): part of, IBA

GO term: DnaA-HU complex
A protein-DNA complex containing DNA-bound DnaA attached to HU. HU is a dimer encoded by two closely related genes. Essential for the initiation of replication in bacteria; stimulates the DnaA-dependent unwinding of oriC.
Identifier: GO:1990103
Synonyms: DnaA-HU-DNA complex
Parent terms: is a primosome complex
